# RNA export from nucleus

Organism: Drosophila melanogaster
Source: Gene Ontology annotations
Aspect: biological process
Evidence codes: IBA biological aspect of ancestor; IMP mutant phenotype; TAS traceable author statement

The directed movement of RNA from the nucleus to the cytoplasm.

Genes annotated directly (4):
- Moe (Moesin): involved in, IMP PMID:28554770
- Nup98-96 (Nucleoporin 98-96kD): involved in, IMP PMID:28554770; IBA
- SF2 (Splicing factor 2): involved in, IMP PMID:28677678
- sqd (squid): involved in, TAS PMID:9642168

Genes annotated directly: involved in, IBA (10):
CG12782, CG14712, CG43711, Nup153, Nup154, Nup188, Nup214, Nup62, Rae1, Ranbp21

Further genes annotated to more specific terms (41):
- Ran (Ran)
- Nxf3 (Nuclear export factor 3)
- tex (tex)
- Phax (Phosphorylated adaptor for RNA export)
- Ran-like (Ran-like)
- Nup75 (Nucleoporin 75kD)
- e(y)2b (enhancer of yellow 2b)
- mbo (members only)
- PCID2 (PCI domain-containing protein 2)
- thoc6 (thoc6)
- CG18259 (uncharacterized protein)
- Nup160 (Nucleoporin 160kD)
- Ref2 (RNA and export factor binding protein 2)
- Mgtor (Megator)
- Nup93-1 (Nucleoporin 93kD-1)
- CG6961 (uncharacterized protein)
- CG8149 (uncharacterized protein)
- Sgf11 (SAGA associated factor 11kDa)
- Nup107 (Nucleoporin 107kD)
- Nup93-2 (Nucleoporin 93kD-2)
- Gle1 (Gle1 RNA export mediator)
- Nxt1 (NTF2-related export protein 1)
- Cbp80 (cap binding protein 80)
- CG7907 (uncharacterized protein)
- xmas (xmas)
- dsx-c73A (doublesex cognate 73A)
- sbr (small bristles)
- CG9915 (uncharacterized protein)
- Nup358 (Nucleoporin 358kD)
- Nup133 (Nucleoporin 133kD)
- Hpr1 (Hpr1)
- Dbp80 (Dead box protein 80)
- Hel25E (Helicase at 25E)
- thoc5 (thoc5)
- nxf2 (nuclear RNA export factor 2)
- Cbp20 (cap binding protein 20)
- Sem1 (Suppressor of exocyst mutations 1)
- thoc7 (thoc7)
- e(y)2 (enhancer of yellow 2)
- tho2 (tho2)
- Ref1 (RNA and export factor binding protein 1)

Identifier: GO:0006405
Synonyms: RNA export from cell nucleus; RNA export out of nucleus; RNA transport from nucleus to cytoplasm; RNA-nucleus export
Parent terms: is a RNA transport; is a nuclear export
Child terms with annotated genes: mRNA export from nucleus (42); snRNA export from nucleus (1)
